VAX1 (ventral anterior homeobox 1)
Homo sapiens, ChEA3 tissue library, ovary

Content: genes co-expressed with the factor in samples of this tissue

Co-expressed genes (300):
RFPL2, PGAM5P1, SOX14, NKX2-2, ALG1L3P, RP11-735A19.2, CTD-2533K21.3, RP11-99E15.3, LMNTD2, MTND3P4, PRAMEF12, NONOP2, NXT1P1, RP11-206P5.2, ZNF317P1, TMC6, SLC9A3P1, ACHE, DMRTC2, SPHAR, PCMTD1P2, HOXD12, MOS, BTF3P10, PEX14,
PCMTD1P1, FOXN3P1, DCP1B, RP11-560G2.2, AC096582.9, SAA3P, RAMP3, SAPCD2P3, LRFN5, RP11-342M1.7, RP11-278L15.6, SKA1, JUND, OXCT2P1, SLITRK2, NPBWR1, TGM7, LIN28AP1, BSCL2, RP11-546B8.6, SF3B3, POM121L1P, SPSB2, AC098831.4, CICP19,
SRSF7, FBRSL1, UNC5A, CYCSP45, NR2E1, CPAMD8, CATSPER4, RTP2, EEF1A1P13, AKAP6, PAICSP5, ZMYND15, PIF1, H4C12, VPS25, THAP12P9, MGAT4C, APOA4, RP1-37E16.12, AC083875.2, FCAR, OR7A15P, RP11-1217F2.1, TMEM74, PHB1P18,
SETP8, BMF, CD72, BCRP4, TPI1P1, RP11-697E2.9, SCAF1, AQP8, RP11-61D1.3, RP11-63E16.1, SLC17A9, PEX16, ZNRF2P2, ZNF675, HSF1, KRR1, OR2B11, RP11-332L8.1, RP11-401E5.2, CYP4F60P, TSSK1A, TAC4, TOMM22, RP11-753B7.2, MIGA1,
BRAF, RP5-875H3.2, MSANTD1, TUBB4AP1, CRP, ENG, AC096582.8, RP11-65E22.2, RP11-307N16.7, AP000350.10, OR7E38P, IWS1, CLIP1, ODR4, C6orf89, CUX2, SHARPIN, RP5-966M1.6, SH2B2, OR2C1, LLNLR-304A6.2, TOX3, KB-1592A4.16, ELMO2, AJM1,
H3P4, RPLP0P2, RP11-666F17.2, ZNF773, RP11-34P13.15, MPV17L2, TMEM240, CEBPE, CEBPB, RPL36P2, PPP1R13L, RP11-475E11.9, AC130360.7, RP13-128O4.3, C10orf71, CYP4F23P, RP11-281P11.1, ATAD3B, RBSN, KCNN2, GLTPD2, RANP8, UGT1A7, XDH, OVOL2,
PRODH2, ZC3H3, GNGT2, PCDHGC5, BOP1, RP11-136C24.3, KRTAP5-9, IFITM4P, CLTB, RP11-1360M22.2, IGKV2OR22-4, SPDYE5, DDTP1, RP11-820K3.4, SH2B1, ZNF514, CPN1, PTENP1, RP3-342P20.2, AC003005.4, DNAJC24, SYT6, AMD1P4, NMRK1, ADRB2,
RP11-481A20.8, DPYSL5, GNA15, AC004066.2, RP11-30B1.1, H2AC15, ENPP6, PSMB11, CYSRT1, LRRC14, TEAD4, FBXL6, ADM5, RPS15AP16, TSSC4, MS4A2, GAPDHP76, CARHSP1, EXOSC4, UGT2A3P7, SLC13A5, RP11-392O18.2, ARHGEF4, ZNF839, ABI3,
PHYHIP, AC255093.1, PCDHGA11, SOD3, DAB1, CTD-3222D19.2, DNM1P47, DNAL1, MTSS2, SLC52A2, MEFV, BNIP3P1, RP11-445J14.1, CTD-2235C13.1, TRPM5, GIGYF2, NKAIN3, PMFBP1, PYCR3, MGMT, RP11-428L21.2, TMEM102, ELOVL2, GGTLC4P, RWDD2A,
TMEM18, LY6K, RNF215, GFUS, ELAC2, TXLNGY, TUT4, PRDM13, ZYX, RP4-591B8.2, SLC16A13, CYC1, MTCO3P11, MAF1, ZC3H12C, SPATA2P1, CATSPERZ, TONSL, CYP2T3P, ANKRD63, MAEA, LA16C-349E11.1, SOX1, RP11-231C14.6, FGFR4,
CTD-3148I10.9, FITM1, RBMY2FP, FAM78A, PQBP1, HGH1, PPP1R14D, LAYN, AGPAT2, AC009237.8, RP11-252I14.2, NKX2-1, ASPG, NADK, HINT3, RBM12, GRAPL, SMC1A, COL23A1, EYA4, MRPL46, RIPOR1, ATP6V1G1P2, BAIAP2L2, NEU4,
RPRML, RECQL4, NLRP10, FGL1, BARHL2, SLA2, IGSF22, MPP2, SERPINA13P, C9, MRPS2, RPL17P49, MTRNR2L5, AMOTL2, HMGA1, MPEG1, AC241585.1, RP4-800G7.2, RAD54L, EEF1D, AGAP3, PPP1R1C, GABRA5, TMEM114, FANCC
